Disease: Friedreich ataxia
Species: Xenopus laevis
Database: Alliance of Genome Resources disease annotations
Description: An autosomal recessive disease, usually of childhood onset, characterized pathologically by degeneration of the spinocerebellar tracts, posterior columns, and to a lesser extent the corticospinal tracts. Clinical manifestations include GAIT ATAXIA, pes cavus, speech impairment, lateral curvature of spine, rhythmic head tremor, kyphoscoliosis, congestive heart failure (secondary to a cardiomyopathy), and lower extremity weakness. Most forms of this condition are associated with a mutation in a gene on chromosome 9, at band q13, which codes for the mitochondrial protein frataxin. (From Adams et al., Principles of Neurology, 6th ed, p1081; N Engl J Med 1996 Oct 17;335(16):1169-75) The severity of Friedreich ataxia associated with expansion of GAA repeats in the first intron of the frataxin gene correlates with the number of trinucleotide repeats. (From Durr et al, N Engl J Med 1996 Oct 17;335(16):1169-75)
Identifier: DOID:12705
Synonyms: Friedreich's Ataxia; Friedreich's Disease; Friedreich's Familial Ataxia; Friedreich's Hereditary Ataxia; Friedreich's hereditary ataxias; Friedreich's hereditary spinal ataxia
Parent terms: is a autosomal recessive cerebellar ataxia; is a mitochondrial metabolism disease; is a primary cerebellar degeneration
Child terms with annotated genes: Friedreich ataxia 1 (1)
Evidence codes: IEA electronic annotation

Associated genes (3):
- agtr1.L (angiotensin II receptor type 1 L homeolog): implicated via orthology, IEA based on AGTR1 (Hsa)
- agtr1.S (angiotensin II receptor type 1 S homeolog): implicated via orthology, IEA based on AGTR1 (Hsa)
- fxn.L (frataxin L homeolog): implicated via orthology, IEA based on FXN (Hsa)
